PTK6 Regulates RTKs And Their Effectors AKT1 And DOK1 R-HSA-8849469
Homo sapiens, Enrichr library Reactome 2022

Set type: genes taking part in a curated pathway
Resource: https://reactome.org/download-data

Genes (9):
- UBB (ubiquitin B)
- PTK6 (protein tyrosine kinase 6)
- ARAP1 (ArfGAP with RhoGAP domain, ankyrin repeat and PH domain 1)
- DOK1 (docking protein 1)
- UBC (ubiquitin C)
- AKT1 (AKT serine/threonine kinase 1)
- RPS27A (ribosomal protein S27a)
- CBL (Cbl proto-oncogene)
- UBA52 (ubiquitin A-52 residue ribosomal protein fusion product 1)
